SNU-423
Homo sapiens, Harmonizome dataset Sanger Dependency Map Cancer Cell Line Proteomics

cell line derived from Hepatocellular Carcinoma Tumour (Cell Model Passports, SIDM01199)

Link: https://cellmodelpassports.sanger.ac.uk/passports/SIDM01199
Set type: cell line
Association: gene-cell line associations by differential expression of genes across cell lines
Measurement: protein expression by mass spectrometry

Higher abundance (100):
KISS1, GHITM, OAT, ACADSB, ACOT9, PSMD12, FOLH1, CLTC, THOC2, ABHD12, NUP107, ACSL4, PWP1, INTS5, NUP88, SNRNP200, NOC2L, PTPN1, PRDX4, PPP1CC, RAB8A, MTCH2, SLC25A5, KRT77, CUL4B,
DAP3, COL14A1, GVINP1, SAMM50, CAPN7, SF3B3, RALYL, SEC22B, MRPS27, EMC6, DDX41, LMAN2L, ATP6AP2, WFS1, HEXB, COX14, PTCD3, CPA4, CS, ARFGEF2, KRT9, PRPF8, KRT1, SMU1, APMAP,
PRDX3, GET4, MYH14, LAMP2, CTNNBL1, TIMM17B, SNRNP40, ATAD1, TFB2M, LOC105373020, POLDIP2, TIMM23, SEC61G, VMA21, BNIP3, NUP85, TRIP12, RAB5C, RALY, B3GAT3, ARMCX3, MMP27, ALDH18A1, SLC25A6, GANAB,
LIPA, ATP6AP1, NYX, GNA11, EFTUD2, COX20, OSBPL8, DDX18, NDUFAF4, KRT10, LACTB, SLC16A2, PTBP1, NONO, FUCA1, TIMM8A, RPL15, PDK1, SYT6, RAB15, LAS1L, PI4K2A, TM9SF3, HCCS, PRPF6

Lower abundance (98):
ABCC3, AGL, AMDHD2, ARFIP1, ARHGAP26, ASB2, ASF1A, ASH2L, BAIAP2L1, BLOC1S3, BRCA2, C1orf122, CASP3, CDK16, CHCHD6, CHMP1B, CNOT7, CRLF3, CSTF2T, D2HGDH, DNAJB14, DNAJC21, DPF2, DPY30, DUS3L,
DYNLL1P7, DYNLT1, ELP3, EPPK1, FBXO30, FCRLA, FNBP4, G3BP2, GNB1L, GRIPAP1, GSK3B, GSTP1, GTF2H5, HBD, HMGN4, HS1BP3, HYI, HYPK, ITGB6, KHDRBS3, LAMTOR5, LDHB, LIMD1, MAFA, MCRIP2,
MEMO1, METAP1, METAP2, MIR513A1, MPI, MRPL30, MRPL33, MT-ATP8, MYO7A, NDUFS6, NQO2, PCYT1B, PDCD2L, PDCD4, PHRF1, PPP4R2, PRCC, PSPC1, RAB29, RABEP2, RAD23A, RBM33, RPS15, SARNP, SCAF1,
SCEL, SKIC2, SLBP, SLC1A3, SMAD4, SNRPA, SORD, SRRM2, STARD3, SUFU, TACC3, TBC1D9B, TBL1XR1, TDP2, THAP11, THEM6, TKFC, TRAPPC3, TUBGCP3, UBAP2, VPS13C, WDR47, ZNF671
